REL (REL proto-oncogene, NF-kB subunit)
Homo sapiens, ChEA3 tissue library, breast

Content: genes co-expressed with the factor in samples of this tissue

Co-expressed genes (300):
FAM241A WDPCP ANKRD36BP2 PARP15 ATP9B ADAM32 ASB3 SLFN12L KPNA5 RPAP2 INTU CFAP69 FRK FSIP2 TMEM212 ERVW-1 ODF2L SHISA9 ORC4 NOPCHAP1 FGF13 FCRL5 ZNF493 MIPOL1 ATXN3
BLOC1S6 TIGD1 HLA-DQA1 ARHGAP15 CCDC144A CDKL5 PCDHA4 ASTN2 ZNF471 TCAF2 KIAA1328 SULT1B1 CYB5R4 STK33 APOL4 NEDD4 ALG11 POLR1HASP ZSCAN30 HTN1 MAB21L3 ZNF562 LCLAT1 AL023806.1 CCDC125
ZC3H11D RP11-484L7.2 MTRFR ZNF519 ABCC9 KLRD1 FAM228B TMEM45A SHPRH EPPIN AKR1B15 TOGARAM2 CLN5 TBC1D32 UNC80 OPHN1 GADL1 AC073333.1 ZNF670-ZNF695 CYB5R5 TMEM182 RP11-153M7.3 FBXO15 C4orf36 B4GALNT2
DELEC1 CAPS2 MYLK3 CCDC169 ACOT11 CCDC122 CCDC30 ZNF280D ZNF445 ATP10B AC109486.1 RP11-749H20.3 PLEKHA5 PGBD2 HTN3 CCDC90B PGM5P2 PPIP5K2 MORC4 AP002962.1 RP11-536C10.3 RP11-47I22.4 TEX35 RP11-455G16.1 EYS
WTIP TTC34 GNRHR2 GSG1 RP11-453N18.1 TFPI REV3L EPB41L4A L2HGDH RP5-1000K24.2 CFLAR USP33 EFCAB3 TPH2 AC008072.1 AC004813.1 LDHAL6CP CSPG4P12 XRCC2 ZNF37A CRYBB2P1 IGFL4 CYSLTR1 KCNV1 HERC2P5
TCTN1 CYP3A5 HELB GLIPR1L2 SFT2D2 HERC2P8 AC017081.1 AC017081.3 TMC2 MOSPD2 ZNF506 COL28A1 ZNF480 CECR7 STK3 SLC38A6 SZT2 INO80C ANKRD20A19P XKR9 RP11-526A4.1 AC009060.1 TPRXL SPP2 PATE4
FTO ZNF571 EFCAB6 AL136097.1 ADAMTSL3 GALR1 MCF2L2 ACSM2A ZNF621 DDHD1 CACNB4 PUS7L RPS6KA5 SCART1 FAM169BP DYNAP CYP46A1 ADCY2 FGGY RDH16 OLA1P3 ZNF37BP TBC1D8B ALPK1 RTKN2
AC079753.4 GYG2P1 ABCA9 C4BPB UGGT2 AF111168.1 ZNF429 PPP5D1P CASP10 GSTO2 PCSK5 ZNF440 KIR3DX1 NPAP1 LINC00680 AC007326.1 GRAMD4P3 ASPA RP11-504P24.3 RP11-124L9.2 HHLA1 FBXL2 PEAK1 REXO1L1P ZKSCAN3
CFAP54 RP11-226E21.4 TPM3P9 CFAP92 AGO3 AC008810.1 AL135745.1 BCO2 CCDC144BP LRIG2 MTO1 MBD5 LRRK1 KLHL33 ZNF891 RP11-169L17.3 FYB2 AC000367.1 RASEF RP11-74M13.4 ZNF264 MPV17L PACRGL IQCF3 HTRA4
CDC27P1 THAP6 CTCFL ZNF383 CCDC171 ARL10 SPTLC3 SPINK9 AC008565.1 CT476828.20 CTD-2311M21.2 LRTM3 MZB1 SCD5 TEX9 PATE2 POU5F2 FAM106A ADGRE2 EFHC1 CDC27P3 AL354822.1 CMSS1 LINC02898 ANKRD20A3P
DZIP3 DNAH11 ROCK1P1 HLA-L DNAH6 ACSF3 ZNF154 LECT2 DNAL1 SLC9A4 CA5A RNF125 EPS15P1 RGPD5 SLC6A20 TRMT9B HSD17B2 POTEC EFCAB12 RP11-726G1.1 ZNF773 ARHGAP28 GOLGA2P5 GABPB2 DPY19L2P2
ZNF611 SLC35E3 ZNF793 AL023875.1 RGR LILRB4 SERTAD4BP CCT6B NPIPB4 SPATA6L SLC4A5 SRD5A1 MGAT4C TMEM236 N4BP2L2 DNAJC10 ZNF667 FAM47E SHC4 RP11-111M22.2 UTS2B CDKL3 NDP ACBD7 IKZF3
